# ZNF706 human tf ARCHS4 coexpression

Organism: Homo sapiens
Source: Enrichr library ARCHS4 TFs Coexp
Set type: genes whose expression correlates most with the named gene across public RNA-seq samples
Resource: http://amp.pharm.mssm.edu/archs4

Genes (299):
TAS2R1, COA3, ZNF189, COMMD6, TM2D1, LAMTOR1, RNASEK-C17orf49, ZSWIM7, GNG5, NDUFB4, ATG4C, SKP1, IFT88, POLR2L, UQCR11, C1orf56, COX17, NDUFS5, POLR2K, RABAC1, RPL23AP19, PARK7, VN1R81P, SERF1A, MIF,
ENY2, MED10, RPS15AP24, KGD4, RP11-231P20.2, SDHD, RNF7, GTF2A2, UBE2B, FAM174C, MRPS28, DGUOK, PYURF, RP11-572P18.1, EEF1AKMT2, NBDY, TMEM147, SPCS2, PA2G4P4, NDUFA6, NDUFAF3, KRT8P48, EIF1, ZBTB7A, COA8,
SMIM11B, LSM6, PHB1P10, BOLA3, ATRAID, RPLP1, NDUFV2, WDR83OS, UBE2N, ZNF286A, C18orf32, AC007919.18, SAP18, UCHL3, TMEM14A, RPL29P12, NDUFA1, AC243687.1, HIKESHI, PTRHD1, BCL10, RP5-1120P11.4, SMIM26, RPL21P131, MPV17,
SCOC, GTF2H5, RPS8P6, RP5-994D16.12, PAAF1, ESD, TMEM14B, CCDC12, NDUFB2, SNRPG, EEF1E1P1, RP5-1057J7.1, DHRS4, NDUFAB1, COX6A1, CD63, FBXL12, UQCRFS1, DNAJC24, C8orf74, ECHDC1, NAA38, ULK4P1, COX14, NDUFB3,
NDUFA8, RANP4, SNRPD2, CCDC159, COX7A2, ATP5PDP3, CNOT7P1, GLI3, RP11-234B24.6, CCDC149, ATP5MJ, CWC15, CHCHD3, OCIAD2, COX7C, NDUFB6, PIN4, LLPH, SERF2, NDUFA12, DCUN1D4, ANAPC11, IAH1, RP11-438E8.2, PHPT1,
SPCS1, NDUFAF6, DYNLT1, CTD-2521M24.13, CYB5D2, ATP5IF1, BLOC1S2, DMAC1, IFI27L2, GABARAP, PPA2, COX16, SSR4, SELENOK, SRI, RP11-213G2.5, RPL36, SRP14, HYPK, TFB1M, MICOS10, TRPC5, RP11-561O4.1, NDUFA2, STX8,
MRPL13, LAMTOR5, DNAL1, RGS20, ATP5MC2, RP11-977G19.10, POMP, ACTR10, RPL21, RP11-612J15.3, RIN2, SCAND1, PSMB6, OTUB1, SEC61B, IER3IP1, METTL5, SLC25A6P2, AC009963.6, COMMD3-BMI1, MED8, MRPS17, ROMO1, SFT2D1, POLR2G,
PSMG2, IGFLR1, MRPL36, FER1L5, PTS, MRPL44, MRPL57, NCBP2AS2, H2AJ, ANAPC15, NDUFB8, HDDC3, CCDC59, ATP5MC1, NOP16, ATP5F1C, TIMM10, TXNDC17, WASHC3, C19orf53, ATP5PF, RP11-200A13.2, FUNDC1, UQCRQ, NDUFA3,
AC104532.2, STARD3NL, ZNF232, EMC4, GEMIN7, PFDN2, NHP2, UQCC5, MLANA, COX4I1, LSM7, PSENEN, CISD1, CD200, LSM3, CHCHD5, COX5B, MPC2, ARL2, RP11-51L5.2, PPP2R1B, HMGN3, SYNJ2BP-COX16, TOMM6, ZNF625,
ISCA2, TMA7, FIP1L1, COMMD1, NAA20, TMEM230, DAD1, ZNF428, PCDHGB9P, AC007560.1, SELENOH, DNAJC19, CLEC20A, ELOC, FKBP2, MRPL52, GABARAPL2, PIN1, TCEAL1, MRPS18C, FMC1, OARD1, PET100, GAPVD1, RBX1,
RPL29P11, ATP6V1G1, RP11-51L5.5, RP11-342F17.1, RBIS, COMMD3, NDUFA5, FSAF1, PSMD10, TP53RK, KXD1, MGST3, DCTN6, POLR2I, UQCR10, NDUFB4P1, TSPO, EXOSC3, MAP1LC3B2, TBC1D7, AP000295.9, MRPS21, SMIM19, CEP15, SLC48A1,
VPS29, RAB2A, SNU13, TMEM258, COX6B1, C2orf68, NDUFC1, MICOS13, CD33, HINT1, EML5, EXOSC7, FCF1P7, NDUFAF4, HNRNPA1P7, VAPA, ATP6V0E1P1, TRIP4, PBDC1, NAA10, ATP5PO, BBIP1, ATP6V1F, RP11-261B23.2
